Organism: Rattus norvegicus
Source: Gene Ontology annotations
Aspect: biological process
Evidence codes: IEA electronic annotation; ISO sequence orthology

Genes annotated directly (2):
- Ret (ret proto-oncogene): involved in, IEA; ISO
- Artn (artemin): involved in, IEA; ISO

GO term: Peyer's patch morphogenesis
The process in which a Peyer's patch is generated and organized. Peyer's patches are typically found as nodules associated with gut epithelium with distinct internal structures including B- and T-zones for the activation of lymphocytes.
Identifier: GO:0061146
Parent terms: is a tissue morphogenesis; part of Peyer's patch development
